PC(dm18:1(9Z)/dm18:1(9Z))
Homo sapiens, Harmonizome dataset HMDB Metabolites of Enzymes

Link: http://www.hmdb.ca/metabolites/HMDB11334
Set type: metabolite
Association: protein-metabolite associations by manual literature curation
Measurement: association by literature curation

Genes (44):
ATP10A, ATP10B, ATP10D, ATP11A, ATP11B, ATP11C, ATP8A1, ATP8A2, ATP8B1, ATP8B2, ATP8B3, ATP8B4, ATP9A, CEPT1, CHPT1, LCAT, LPCAT1, LPCAT2, LPCAT3, LRAT, PCTP, PLA2G10, PLA2G12A, PLA2G1B, PLA2G2A,
PLA2G2C, PLA2G2D, PLA2G2E, PLA2G2F, PLA2G3, PLA2G4A, PLA2G5, PLD1, PLD2, PLD3, PLD4, PLSCR1, PLSCR2, PLSCR3, PLSCR4, PLSCR5, PLTP, SGMS1, SGMS2
